Organism: Homo sapiens
Source: Alliance of Genome Resources disease annotations
Evidence codes: IAGP association of genotype and phenotype; IDA direct assay; IEA electronic annotation; IEP expression pattern; IMP mutant phenotype

Associated genes (22):
- ANXA5 (annexin A5): marker, IEP PMID:23576984
- APOE (apolipoprotein E): marker, IEP PMID:21907175
- CCR1 (C-C motif chemokine receptor 1): marker, IEP PMID:14595653
- CHRNA4 (cholinergic receptor nicotinic alpha 4 subunit): marker, IEP PMID:15465084
- CHRNA7 (cholinergic receptor nicotinic alpha 7 subunit): marker, IEP PMID:15465084
- ELK1 (ETS transcription factor ELK1): marker, IEP PMID:20126313
- GBA1 (glucosylceramidase beta 1): implicated, IAGP PMID:20971030; IAGP PMID:25933391; IAGP | implicated via orthology, IEA based on Gba1b (Dme)
- GPR37 (G protein-coupled receptor 37): marker, IEP PMID:14991825
- IGF1R (insulin like growth factor 1 receptor): implicated, IDA PMID:19276553 | marker, IEP PMID:19276553
- IGF2 (insulin like growth factor 2): marker, IEP PMID:19276553
- KLK6 (kallikrein related peptidase 6): implicated, IAGP PMID:12928483
- MAP2 (microtubule associated protein 2): marker, IEP PMID:20024519
- NEFL (neurofilament light chain): marker, IEP PMID:29391125; IEP PMID:29368621
- NGFR (nerve growth factor receptor): marker, IEP PMID:8347330
- NOS2 (nitric oxide synthase 2): implicated, IDA PMID:10674474
- PCNA (proliferating cell nuclear antigen): marker, IEP PMID:20665591
- PRKN (parkin RBR E3 ubiquitin protein ligase): marker, IEP PMID:17467279
- SEPTIN4 (septin 4): marker, IEP PMID:12695511
- SNCA (synuclein alpha): marker, IEP PMID:18577885; IEP PMID:10557341; IEP PMID:18625222 | implicated, IMP PMID:11733371; IAGP PMID:20697047; IAGP
- SNCB (synuclein beta): marker, IEP PMID:10557341 | implicated, IMP PMID:15483670; IAGP PMID:15365127; IAGP
- SNCG (synuclein gamma): implicated, IAGP PMID:20697047 | marker, IEP PMID:18577885; IEP PMID:10557341
- TARDBP (TAR DNA binding protein): marker, IEP PMID:20669025

Disease: Lewy body dementia
A dementia that is characterized by the development of abnormal proteinaceous (alpha-synuclein) cytoplasmic inclusions, called Lewy bodies, throughout the brain that results in progressive decline in mental abilities that has material basis in accumulation of alpha-synuclein, SCNA, (protein). The causal mutation might be in SCNA or SCNB or some other gene(s) but the end result is always accumulation of SCNA in Lewy bodies.
Identifier: DOID:12217
Synonyms: cortical Lewy body disease; dementia with Lewy bodies; diffuse Lewy body disease; DLB; Lewy body disease; Lewy body type senile dementia
Parent terms: is a Parkinsonism; is a dementia
Child terms with annotated genes: Parkinson's disease 4 (1)
